Organism: Drosophila melanogaster
Source: Gene Ontology annotations
Aspect: biological process
Evidence codes: IEP expression pattern; IMP mutant phenotype

Genes annotated directly (2):
- chinmo (Chronologically inappropriate morphogenesis): involved in, IEP PMID:34100717
- mir-125 (mir-125 stem loop): involved in, IMP PMID:34100717

GO term: response to caloric restriction
A change in state or activity of a cell or an organism (in terms of movement, secretion, enzyme production, gene expression, etc.) as a result of a caloric restriction, insufficient food energy intake.
Identifier: GO:0061771
Parent terms: is a response to stress; is a response to nutrient levels
